Organism: Drosophila melanogaster
Source: FlyBase phenotype annotations (phenotypic class, or the anatomical structure affected)
Aspect: phenotypic class

Genes whose perturbation gives this phenotype (1):
- mod(mdg4) (modifier of mdg4): mod(mdg4)<m9> PMID:26715665; mod(mdg4)<neo129> PMID:26715665

Phenotype: lethal - all die during prepupal stage
A phenotype of a population that is the death of all animals in that population during the prepupal stage.
Identifier: FBcv:0002031
Parent terms: is a lethal - all die during P-stage; is a lethal - all die before end of prepupal stage; is a majority die during prepupal stage
